# Dasatinib

Organism: Homo sapiens
Source: DSigDB
Evidence: kinase inhibitor profiling, FDA panel

Targets (82):
- ABL1 (ABL proto-oncogene 1, non-receptor tyrosine kinase): Kd 0.064 nM; Kd 0.019 nM; Kd 0.016 nM; Kd 120.0 nM
- ABL2 (ABL proto-oncogene 2, non-receptor tyrosine kinase): Kd 0.17 nM; 2.74% of control activity at 0.5uM
- ACVR1 (activin A receptor type 1): Kd 620.0 nM
- ACVR1B (activin A receptor type 1B): Kd 330.0 nM
- ACVR2A (activin A receptor type 2A): Kd 210.0 nM
- ACVR2B (activin A receptor type 2B): Kd 570.0 nM
- ACVRL1 (activin A receptor like type 1): Kd 460.0 nM
- BLK (BLK proto-oncogene, Src family tyrosine kinase): Kd 0.21 nM; 3.04% of control activity at 0.5uM
- BMPR1B (bone morphogenetic protein receptor type 1B): Kd 53.0 nM
- BMX (BMX non-receptor tyrosine kinase): Kd 1.4 nM; 2.53% of control activity at 0.5uM
- BRAF (B-Raf proto-oncogene, serine/threonine kinase): Kd 500.0 nM; Kd 570.0 nM
- BTK (Bruton tyrosine kinase): Kd 1.4 nM; 1.0% of control activity at 1.00uM; 1.0% of control activity at 0.10uM; 2.09% of control activity at 0.5uM
- COQ8A (coenzyme Q8A): Kd 190.0 nM
- CSF1R (colony stimulating factor 1 receptor): Kd 0.58 nM; Ki 6.30957 nM; 0.77% of control activity at 0.5uM
- CSK (C-terminal Src kinase): Kd 1.0 nM; 8.0% of control activity at 1.00uM; 7.11% of control activity at 0.5uM
- DDR1 (discoidin domain receptor tyrosine kinase 1): Kd 0.69 nM
- DDR2 (discoidin domain receptor tyrosine kinase 2): Kd 3.2 nM; 0.0% of control activity at 1.00uM; 1.0% of control activity at 0.10uM; 0.24% of control activity at 0.5uM
- EGFR (epidermal growth factor receptor): Kd 330.0 nM; Kd 110.0 nM; Kd 130.0 nM; Kd 120.0 nM
- EPHA1 (EPH receptor A1): Kd 4.1 nM; 2.72% of control activity at 0.5uM
- EPHA2 (EPH receptor A2): Kd 0.85 nM; Ki 3.98107 nM; 1.0% of control activity at 1.00uM; 1.0% of control activity at 0.10uM
- EPHA3 (EPH receptor A3): Kd 0.093 nM; 3.46% of control activity at 0.5uM
- EPHA4 (EPH receptor A4): Kd 1.2 nM; 2.0% of control activity at 1.00uM; 2.0% of control activity at 0.10uM; 1.63% of control activity at 0.5uM
- EPHA5 (EPH receptor A5): Kd 0.24 nM; 0.24% of control activity at 0.5uM
- EPHA8 (EPH receptor A8): Kd 0.24 nM; 4.13% of control activity at 0.5uM
- EPHB1 (EPH receptor B1): Kd 0.45 nM; -1.0% of control activity at 1.00uM; -1.0% of control activity at 0.10uM; 4.8% of control activity at 0.5uM
- EPHB2 (EPH receptor B2): Kd 0.39 nM; 1.0% of control activity at 1.00uM; 1.0% of control activity at 0.10uM; -0.19% of control activity at 0.5uM
- EPHB3 (EPH receptor B3): Kd 6.9 nM; 1.0% of control activity at 1.00uM; 1.0% of control activity at 0.10uM; 0.99% of control activity at 0.5uM
- EPHB4 (EPH receptor B4): Kd 0.34 nM; 3.0% of control activity at 1.00uM; 1.17% of control activity at 0.5uM
- EPHB6 (EPH receptor B6): Kd 0.039 nM
- ERBB3 (erb-b2 receptor tyrosine kinase 3): Kd 18.0 nM
- ERBB4 (erb-b2 receptor tyrosine kinase 4): Kd 55.0 nM; 6.0% of control activity at 1.00uM; 4.03% of control activity at 0.5uM
- FGR (FGR proto-oncogene, Src family tyrosine kinase): Kd 0.5 nM; 1.7% of control activity at 0.5uM
- FRK (fyn related Src family tyrosine kinase): Kd 0.31 nM; -0.88% of control activity at 0.5uM
- FYN (FYN proto-oncogene, Src family tyrosine kinase): Kd 0.79 nM; 1.96% of control activity at 0.5uM
- GAK (cyclin G associated kinase): Kd 2.6 nM
- HCK (HCK proto-oncogene, Src family tyrosine kinase): Kd 0.35 nM; Ki 0.316228 nM; 0.79% of control activity at 0.5uM
- JAK2 (Janus kinase 2): Kd 1000.0 nM
- JAK3 (Janus kinase 3): Kd 640.0 nM
- KIT (KIT proto-oncogene, receptor tyrosine kinase): Kd 0.68 nM; Kd 1.6 nM; Kd 2.6 nM; Kd 0.66 nM
- LCK (LCK proto-oncogene, Src family tyrosine kinase): Kd 0.2 nM; 1.0% of control activity at 1.00uM; 1.0% of control activity at 0.10uM; 0.31% of control activity at 0.5uM
- LIMK1 (LIM domain kinase 1): Kd 570.0 nM
- LIMK2 (LIM domain kinase 2): Kd 86.0 nM
- LYN (LYN proto-oncogene, Src family tyrosine kinase): Kd 0.57 nM; 0.43% of control activity at 0.5uM; 1.6% of control activity at 0.5uM
- MAP2K1 (mitogen-activated protein kinase kinase 1): Kd 1000.0 nM
- MAP2K5 (mitogen-activated protein kinase kinase 5): Kd 3.3 nM
- MAP3K19 (mitogen-activated protein kinase kinase kinase 19): Kd 79.0 nM
- MAP3K2 (mitogen-activated protein kinase kinase kinase 2): Kd 140.0 nM
- MAP3K20 (mitogen-activated protein kinase kinase kinase 20): Kd 45.0 nM; 8.63% of control activity at 0.5uM
- MAP3K3 (mitogen-activated protein kinase kinase kinase 3): Kd 280.0 nM
- MAP3K4 (mitogen-activated protein kinase kinase kinase 4): Kd 310.0 nM
- MAP4K1 (mitogen-activated protein kinase kinase kinase kinase 1): Kd 980.0 nM
- MAP4K3 (mitogen-activated protein kinase kinase kinase kinase 3): Kd 640.0 nM
- MAP4K5 (mitogen-activated protein kinase kinase kinase kinase 5): Kd 45.0 nM; 3.0% of control activity at 1.00uM; 3.07% of control activity at 0.5uM
- MAPK11 (mitogen-activated protein kinase 11): Kd 410.0 nM
- MAPK14 (mitogen-activated protein kinase 14): Kd 27.0 nM
- MINK1 (misshapen like kinase 1): Kd 430.0 nM
- NEK11 (NIMA related kinase 11): Kd 470.0 nM
- NLK (nemo like kinase): Kd 260.0 nM
- PDGFRA (platelet derived growth factor receptor alpha): Kd 0.47 nM; Ki 10.0 nM; 3.0% of control activity at 1.00uM; 6.0% of control activity at 0.10uM
- PDGFRB (platelet derived growth factor receptor beta): Kd 0.63 nM; Ki 1.25893 nM; 2.48% of control activity at 0.5uM
- PKMYT1 (protein kinase, membrane associated tyrosine/threonine 1): Kd 130.0 nM
- PTK6 (protein tyrosine kinase 6): Kd 7.8 nM; Ki 5.01187 nM; 2.0% of control activity at 1.00uM; 5.0% of control activity at 0.10uM
- RAF1 (Raf-1 proto-oncogene, serine/threonine kinase): Kd 570.0 nM
- RET (ret proto-oncogene): Kd 390.0 nM; Kd 730.0 nM
- RIPK2 (receptor interacting serine/threonine kinase 2): Kd 31.0 nM; 10.0% of control activity at 1.00uM; 5.0% of control activity at 0.10uM
- SIK1 (salt inducible kinase 1): Kd 3.9 nM
- SIK2 (salt inducible kinase 2): Kd 6.4 nM; Ki 0.794328 nM; 2.0% of control activity at 1.00uM; 4.0% of control activity at 0.10uM
- SIK3 (SIK family kinase 3): Kd 28.0 nM; 2.0% of control activity at 1.00uM; 9.0% of control activity at 0.10uM
- SLK (STE20 like kinase): Kd 720.0 nM
- SRC (SRC proto-oncogene, non-receptor tyrosine kinase): Kd 0.21 nM; 2.0% of control activity at 1.00uM; 1.0% of control activity at 0.10uM; 3.52% of control activity at 0.5uM
- SRMS (src-related kinase lacking C-terminal regulatory tyrosine and N-terminal myristylation sites): Kd 13.0 nM; Ki 0.630957 nM
- STK35 (serine/threonine kinase 35): Kd 770.0 nM
- STK36 (serine/threonine kinase 36): Kd 210.0 nM
- TEC (tec protein tyrosine kinase): Kd 13.0 nM; 11.28% of control activity at 0.5uM
- TESK1 (testis associated actin remodelling kinase 1): Kd 33.0 nM; 8.0% of control activity at 1.00uM
- TGFBR1 (transforming growth factor beta receptor 1): Kd 230.0 nM
- TNK2 (tyrosine kinase non receptor 2): Kd 5.6 nM; Ki 2.51189 nM; 2.62% of control activity at 0.5uM
- TNNI3K (TNNI3 interacting kinase): Kd 11.0 nM
- TXK (TXK tyrosine kinase): Kd 2.1 nM; 1.37% of control activity at 0.5uM
- TYK2 (tyrosine kinase 2): Kd 110.0 nM
- WEE2 (WEE2 oocyte meiosis inhibiting kinase): Kd 200.0 nM
- YES1 (YES proto-oncogene 1, Src family tyrosine kinase): Kd 0.3 nM; 1.0% of control activity at 1.00uM; 1.0% of control activity at 0.10uM; 1.94% of control activity at 0.5uM
